Organism: Arabidopsis thaliana
Source: Gene Ontology annotations
Aspect: biological process
Evidence codes: IMP mutant phenotype

Genes annotated directly (1):
- AMT1;2 (ammonium transporter 1;2): acts upstream of or within, IMP PMID:17693533

Further genes annotated to more specific terms (2):
DELTA-TIP, TIP2;3

GO term: methylammonium transport
The directed movement of methylammonium into, out of or within a cell, or between cells, by means of some agent such as a transporter or pore.
Identifier: GO:0015843
Parent terms: is a amine transport; is a one-carbon compound transport
Child terms with annotated genes: methylammonium transmembrane transport (2)
